# RALTEGRAVIR

Organism: Homo sapiens
Source: Probes & Drugs

Targets (4):
- KCNQ1 (potassium voltage-gated channel subfamily Q member 1): cellular pActivity 4.6
- CCR1 (C-C motif chemokine receptor 1): biochemical pActivity 8.3
- GAG-POL: biochemical pActivity 7.82
- KCNE1 (potassium voltage-gated channel subfamily E regulatory subunit 1): cellular pActivity 4.6
